Disease: glutathione synthetase deficiency
Species: Xenopus tropicalis
Database: Alliance of Genome Resources disease annotations
Description: An amino acid metabolic disorder characterized by the lack of glutathione production.
Identifier: DOID:0080699
Synonyms: deficiency of glutathione synthase; deficiency of glutathione synthetase; GSSD; INHERITED GLUTATHIONE SYNTHETASE DEFICIENCY; pyroglutamic acidemia; pyroglutamic aciduria
Parent terms: is a amino acid metabolic disorder
Child terms with annotated genes: glutathione synthetase deficiency with 5-oxoprolinuria (1); congenital nonspherocytic hemolytic anemia 6 (1)
Evidence codes: IEA electronic annotation

Associated genes (1):
- gss (glutathione synthetase): implicated via orthology, IEA based on GSS (Hsa)
